# GOBP_RESPONSE_TO_RAPAMYCIN

Organism: Mus musculus
Source: MSigDB 2026.2.Mm, GO biological process

response to rapamycin

Members (8):
Arpc2, Foxp3, Golph3, Hnf1a, Hnrnpd, Ifitm5, Larp1, Lipa

Exact source: GO:1901355
